CIDEA
Homo sapiens, miEAA, miRTarBase mature

microRNAs (2):
hsa-miR-148b-3p, hsa-miR-34a-5p
